developmental and epileptic encephalopathy 39
Xenopus tropicalis, Alliance of Genome Resources disease annotations

A developmental and epileptic encephalopathy characterized by global developmental delay apparent in early infancy, early-onset seizures, hypotonia, poor motor function, and hypomyelination in the brain that has material basis in mutation in the SLC25A12 gene on chromosome 2q31.

Identifier: DOID:0080349
Synonyms: AGC1 deficiency; aspartate-glutamate carrier 1 deficiency; DEE39; early infantile epileptic encephalopathy 39; EIEE39; epileptic encephalopathy with global cerebral demyelination
Parent terms: is a early infantile epileptic encephalopathy; is a autosomal recessive disease; is a developmental and epileptic encephalopathy; is a mitochondrial metabolism disease; is a Hereditary Central Nervous System Demyelinating Diseases
Evidence codes: IEA electronic annotation

Associated genes (1):
- slc25a12 (solute carrier family 25 member 12): implicated via orthology, IEA based on SLC25A12 (Hsa), Slc25a12 (Mmu)
